Relations of Homo sapiens RBPJ in MSigDB transcription factor motif sets, through Pathway Commons

RBPJ has its expression controlled by AHR; E2F1; ETS2; GATA1; GCM1; HMGA1; HSF1; ITGAL; JUN; LEF1; MAZ; MYOD1; POU3F2; RB1; STAT1; STAT2; STAT3; TAL1; TCF3; TFDP1; VDR.